Organism: Homo sapiens
Source: ChEA3 tissue library, all tissues
Content: genes co-expressed with the factor in samples of this tissue

Co-expressed genes (300):
PTN, KIF1B, DCLK1, NDFIP1, MDGA1, APP, CADM3, ZIC4, TMEFF1, ENO2, PCDHGB6, BASP1, SYT11, PEG10, GRIA1, LRRC4B, IGFBP2, CDON, POU3F3, SEPTIN3, DIRAS1, FAM131B, NRXN2, CLIP3, PRRT2,
SCRN1, ELAVL3, NYAP1, PPFIA4, KCNQ2, IL17RD, CBLN3, KIF5C, DCLK2, VANGL2, GDI1, SLC22A17, KIF1A, COL1A2, DENND2A, NDRG4, KBTBD11, QKI, SOX1, CTNND2, RUFY3, B3GAT1, CADM4, ARHGAP21, FAM168A,
CACNG7, PXDNL, APLP1, MAP2, KCNC1, NSG2, FZD3, ITSN1, DLG4, LMTK3, AGPAT4, GALNT17, TENM3, DPYSL5, DPYSL3, SBK1, KLC1, CBLN1, DIRAS2, LHX2, TMEM151B, CNTFR, TUBB4A, PRR36, AGAP1,
PAFAH1B1, RP3-403A15.5, TUBB2B, TCEAL3, GRM4, ATP1A3, ST8SIA2, SLC8A2, NLGN2, IGLON5, CLIP2, BRSK1, ATP1B2, TRIB2, NACAD, KIF3C, STXBP1, RAB6B, MAPT, PRR35, STMN3, ZNF618, GABRD, CORO2B, PTPRS,
C14orf132, SDK1, SNAP91, CLSTN3, GDF10, STOX2, RP5-1187M17.10, REEP2, MEGF8, CRB2, STX1B, GRIN2C, CDH2, PDZD4, NMNAT2, FAM171A1, PLEKHG5, DNAJB2, MAP6, FAM171A2, DYNLL2, APBB1, TRIM67, NES, FEZ1,
ADCY1, BRSK2, RIMS3, GAP43, TUBA1A, MAPK8IP2, SLC12A5, SRCIN1, APBA2, EFS, DNM1, BSN, TCAF1, GNB1, CELF3, CERS1, DPYSL4, PALM, CPLX2, B4GALNT4, SPTBN4, TNIK, CDH4, PTPRD, PNMA8A,
MAPK8IP1, EPB41L1, CDH20, MTURN, APC2, MAST1, ARVCF, SAMD14, ELMOD1, MAGEF1, GPRC5B, TTC3, SV2A, L1CAM, SDC3, GNAO1, DTX3, ZBTB18, CNIH2, DAB2IP, PPFIA3, ARHGAP33, SRGAP3, MYEF2, SYNGR1,
B4GAT1, ABAT, ZNF423, MCF2L, NAPB, SCAMP5, DYNC1LI2, NCAM1, AUTS2, YWHAE, SCN4B, TMEM132C, CAMK4, CLVS2, SNAP25, JPH4, KCNA2, PPP2R5B, LRRC55, CTXN1, KCNJ9, BEGAIN, TCEAL5, MEX3A, ATP9A,
ATP1A2, GABBR1, CHL1, YWHAG, MTCL2, ZNF521, VIM, WSCD1, SYT2, KIF21A, SEMA5B, IGFBPL1, DYNC1H1, WASF3, CACNA1G, AFDN, CBX1, PSD3, MARCKSL1, HNRNPH3, CACNG4, PLPPR3, GAS7, PHYHIP, SHC3,
KIF5A, IDS, SORCS2, MTSS2, CAMTA1, CELSR2, SSBP3, LLGL1, FAM219A, RAB3A, ADAM11, PREPL, GTF2IP1, PTPRA, THRA, MAP1A, ADGRB2, FGF11, SPTAN1, DDR1, ADGRL1, GPC2, FAIM2, STMN4, ANK2,
TTBK1, CAMKK2, NRCAM, KIAA0513, PRRC2B, SLC6A7, ZSCAN18, NFASC, CA10, NPTX1, IQSEC3, SCD5, TMEM59L, PTMS, ARNT2, GRIK5, PNMA1, UCHL1, APBA1, TIAM1, ARHGEF25, TMEM178A, KNDC1, ISLR2, TTYH3,
PKD1, PSD2, DOC2B, ARHGEF9, CEND1, TMOD2, FRMD4A, DOCK3, BAALC, NDN, ADAM22, DCHS1, RPL17P25, EVI5L, DNAJC6, ASPNAT, RCOR2, MYT1, BOC, SULT4A1, CELF5, MAP4K4, GPM6A, ATCAY, SYN1

Transcription factor: ZIC1 (Zic family zinc finger 1)
